microRNA set: UGGGAGG
Species: Mus musculus
Database: miEAA, miRBase Seed family mature

microRNAs (1):
mmu-miR-1982-5p
